# cytosolic small ribosomal subunit (GO:0022627)

Organism: Drosophila melanogaster
Source: FlyEnrichr library GO Cellular Component 2018
Set type: genes annotated to a Gene Ontology cellular component

Genes (48):
eIF2A eIF2D LTV1 MCTS1 mRpS18A mRpS18C mRpS5 Rack1 RpL40 RpS10a RpS10b RpS11 RpS12 RpS13 RpS14a RpS14b RpS15 RpS15Aa RpS15Ab RpS16 RpS17 RpS18 RpS19a RpS19b RpS2
RpS20 RpS21 RpS23 RpS24 RpS25 RpS26 RpS27 RpS27A RpS28-like RpS28a RpS28b RpS29 RpS3 RpS30 RpS3A RpS4 RpS5a RpS5b RpS6 RpS7 RpS8 RpS9 sta
